Organism: Homo sapiens
Source: DSigDB
Evidence: Therapeutic Target Database

Inhibitor (4):
- PDE3A (phosphodiesterase 3A)
- PDE4A (phosphodiesterase 4A)
- PDE4B (phosphodiesterase 4B)
- PDE5A (phosphodiesterase 5A)

Compound: Kurarinol
